linear nevus sebaceous syndrome
Caenorhabditis elegans, Alliance of Genome Resources disease annotations

A syndrome characterized by sebaceous nevi typically on the face and associated with variable ipsilateral abnormalities of the central nervous system, ocular anomalies, and skeletal defects that has material basis in somatic mosaic mutations in the NRAS, HRAS, or KRAS genes on chromosomes 1p13.2, 11p15.5, or 12p12.1, respectively.

Identifier: DOID:0111530
Synonyms: epidermal nevus syndrome; Feuerstein Mims syndrome; inflammatory linear verrucose epidermal nevus; inflammatory linear verrucous epidermal naevus; Jadassohn nevus phakomatosis; Jadassohn Nevus Sebaceus
Parent terms: is a Neurocutaneous Syndromes; is a Nevus; is a Multiple Abnormalities
Evidence codes: IEA electronic annotation

Associated genes (1):
- let-60 (Ras protein let-60): implicated via orthology, IEA based on HRAS (Hsa), KRAS (Hsa), NRAS (Hsa)
